Relations of Homo sapiens MZT2B in MSigDB transcription factor motif sets, through Pathway Commons

MZT2B has its expression controlled by CREB1; NRF1.